Set: pdk3
Organism: Homo sapiens
Source: Harmonizome dataset GeneRIF Biological Term Annotations
Set type: biological term
Association: gene-biological term associations from literature-supported statements describing functions of genes
Measurement: association by literature curation
pyruvate dehydrogenase kinase, isozyme 3. The pyruvate dehydrogenase (PDH) complex is a nuclear-encoded mitochondrial multienzyme complex that catalyzes the overall conversion of pyruvate to acetyl-CoA and CO(2). It provides the primary link between glycolysis and the tricarboxylic acid (TCA) cycle, and thus is one of the major enzymes responsible for the regulation of glucose metabolism. The enzymatic activity of PDH is regulated by a phosphorylation/dephosphorylation cycle, and phosphorylation results in inactivation of PDH. The protein encoded by this gene is one of the three pyruvate dehydrogenase kinases that inhibits the PDH complex by phosphorylation of the E1 alpha subunit. This gene is predominantly expressed in the heart and skeletal muscles. Alternatively spliced transcript variants encoding different isoforms have been found for this gene. [provided by RefSeq, Mar 2010] (NCBI Entrez Gene Database, 5165)

Genes (6):
HIF1A, PDK1, PDK2, PDK3, PDK4, PPARD
